GO term: establishment of epithelial cell polarity
Species: Sus scrofa
Database: Gene Ontology annotations
Description: The specification and formation of anisotropic intracellular organization of an epithelial cell.
Identifier: GO:0090162
Parent terms: is a establishment of cell polarity
Child terms with annotated genes: establishment of epithelial cell apical/basal polarity (5); asymmetric Golgi ribbon formation (1)
Aspect: biological process
Evidence codes: IBA biological aspect of ancestor; IEA electronic annotation

Genes annotated directly (1):
- SIPA1L3 (signal induced proliferation associated 1 like 3): involved in, IBA; IEA

Genes annotated directly: involved in, IEA (4):
- FBF1 (Fas binding factor 1)
- FERMT1 (FERM domain containing kindlin 1)
- FRMD4A (FERM domain containing 4A)
- FRMD4B (FERM domain containing 4B)

Further genes annotated to more specific terms (6):
- MYO9A (myosin IXA)
- CDC42 (cell division cycle 42)
- SH3BP1 (SH3 domain binding protein 1)
- MYO18A (myosin XVIIIA)
- SYNE4 (spectrin repeat containing nuclear envelope family member 4)
- RHOA (ras homolog family member A)
